Organism: Homo sapiens
Source: miEAA, NPInter mature

microRNAs (5):
hsa-miR-1226-3p hsa-miR-324-3p hsa-miR-1976 hsa-miR-365a-3p hsa-miR-1913

microRNA set: CYP4F8
